GO term: eukaryotic 43S preinitiation complex
Species: Candida parapsilosis CDC317
Database: Gene Ontology annotations
Description: A protein complex composed of the 40S ribosomal subunit plus eIF1, eIF1A, eIF3, eIF5, and eIF2-GTP-bound methionyl-initiator methionine tRNA.
Identifier: GO:0016282
Synonyms: eukaryotic 43S pre-initiation complex
Parent terms: is a cytosolic translation preinitiation complex
Aspect: cellular component
Evidence codes: IEA electronic annotation

Genes annotated directly: part of, IEA (7):
- PRT1 (translation initiation factor eIF3 subunit b)
- RPG1A (translation initiation factor eIF3 subunit a)
- TIF34 (translation initiation factor eIF3 subunit i)
- CPAR2_101280 (uncharacterized protein)
- CPAR2_807800 (uncharacterized protein)
- TIF35 (translation initiation factor eIF3 subunit g)
- NIP1 (translation initiation factor eIF3 subunit c)
